mitochondrial respiratory chain complex IV
Homo sapiens, Harmonizome dataset GO Cellular Component Annotations 2023

A protein complex located in the mitochondrial inner membrane that forms part of the mitochondrial respiratory chain. Contains the 13 polypeptide subunits of cytochrome c oxidase, including cytochrome a and cytochrome a3. Catalyzes the oxidation of reduced cytochrome c by dioxygen (O2). (Gene Ontology, GO_0005751)

Link: http://amigo.geneontology.org/amigo/term/GO:0005751
Set type: cellular component
Association: gene-cellular component associations from curated gene annotations
Measurement: association by literature curation

Genes (18):
- COX7B (cytochrome c oxidase subunit 7B)
- UQCRC2 (ubiquinol-cytochrome c reductase core protein 2)
- COX6B1 (cytochrome c oxidase subunit 6B1)
- UQCRFS1 (ubiquinol-cytochrome c reductase, Rieske iron-sulfur polypeptide 1)
- COX6A1 (cytochrome c oxidase subunit 6A1)
- COX7C (cytochrome c oxidase subunit 7C)
- COX5A (cytochrome c oxidase subunit 5A)
- COX4I2 (cytochrome c oxidase subunit 4I2)
- COXFA4L2 (cytochrome c oxidase hypoxia associated subunit FA4L2)
- COX6A2 (cytochrome c oxidase subunit 6A2)
- COX5B (cytochrome c oxidase subunit 5B)
- COXFA4L3 (cytochrome c oxidase associated subunit FA4L3)
- COX4I1 (cytochrome c oxidase subunit 4I1)
- COX8A (cytochrome c oxidase subunit 8A)
- COX6C (cytochrome c oxidase subunit 6C)
- COX7A2 (cytochrome c oxidase subunit 7A2)
- MTCO2P12 (MT-CO2 pseudogene 12)
- COXFA4 (cytochrome c oxidase associated subunit FA4)
